# regulation of thalamus size

Organism: Mus musculus
Source: Gene Ontology annotations
Aspect: biological process
Evidence codes: IEA electronic annotation; ISO sequence orthology; ISS sequence or structural similarity

Any process that modulates the size of the thalamus. The thalamus is a part of the diencephalon that is composed of the dorsal thalamus and the ventral thalamus.

Genes annotated directly (1):
- Slc6a4 (solute carrier family 6 (neurotransmitter transporter, serotonin), member 4): involved in, ISS; IEA; ISO

Identifier: GO:0090067
Parent terms: is a regulation of anatomical structure size
